positive regulation of viral genome replication
Homo sapiens, Harmonizome dataset GO Biological Process Annotations

Any process that activates or increases the frequency, rate or extent of viral genome replication. (Gene Ontology, GO_0045070)

Link: http://amigo.geneontology.org/amigo/term/GO:0045070
Set type: biological process
Association: gene-biological process associations from curated gene annotations
Measurement: association by literature curation

Genes (26):
- ADAR (adenosine deaminase RNA specific)
- ADARB1 (adenosine deaminase RNA specific B1)
- CCL5 (C-C motif chemokine ligand 5)
- CD28 (CD28 molecule)
- DDB1 (damage specific DNA binding protein 1)
- DDX3X (DEAD-box helicase 3 X-linked)
- HACD3 (3-hydroxyacyl-CoA dehydratase 3)
- IFIT1 (interferon induced protein with tetratricopeptide repeats 1)
- NR5A2 (nuclear receptor subfamily 5 group A member 2)
- PKN2 (protein kinase N2)
- PPIA (peptidylprolyl isomerase A)
- PPIB (peptidylprolyl isomerase B)
- PPID (peptidylprolyl isomerase D)
- PPIE (peptidylprolyl isomerase E)
- PPIH (peptidylprolyl isomerase H)
- RAD23A (RAD23 nucleotide excision repair protein A)
- SRPK1 (SRSF protein kinase 1)
- SRPK2 (SRSF protein kinase 2)
- STAU1 (staufen double-stranded RNA binding protein 1)
- TARBP2 (TARBP2 subunit of RISC loading complex)
- TBC1D20 (TBC1 domain family member 20)
- TOP2A (DNA topoisomerase II alpha)
- TRIM38 (tripartite motif containing 38)
- VAPA (VAMP associated protein A)
- VAPB (VAMP associated protein B and C)
- YTHDC2 (YTH N6-methyladenosine RNA binding protein C2)
